# hsa-let-7c

Organism: Homo sapiens
Source: miRecords validated targets

Validated targets (7):
- EIF3J (eukaryotic translation initiation factor 3 subunit J): PMID 19939273
- HMGA2 (high mobility group AT-hook 2): PMID 18403645, 17600087
- MED28 (mediator complex subunit 28): PMID 19939273
- MYC (MYC proto-oncogene, bHLH transcription factor): PMID 17877811
- RTCA (RNA 3'-terminal phosphate cyclase): PMID 19939273
- TGFBR1 (transforming growth factor beta receptor 1): PMID 19841744
- TRIM71 (tripartite motif containing 71): PMID 17890240
